# Increased Heart Rate Variability (MP:0003928)

Organism: Mus musculus
Source: Enrichr library KOMP2 Mouse Phenotypes 2022
Set type: genes associated with a phenotype
Resource: https://www.mousephenotype.org/

Genes (27):
- Atn1 (atrophin 1)
- Atp6v1d (ATPase, H+ transporting, lysosomal V1 subunit D)
- Avpi1 (arginine vasopressin-induced 1)
- Bicdl1 (BICD family like cargo adaptor 1)
- Calhm6 (calcium homeostasis modulator family member 6)
- Chst5 (carbohydrate sulfotransferase 5)
- Csnk1g2 (casein kinase 1, gamma 2)
- Decr2 (2-4-dienoyl-Coenzyme A reductase 2, peroxisomal)
- Elmod1 (ELMO/CED-12 domain containing 1)
- Galk2 (galactokinase 2)
- Gatm (glycine amidinotransferase (L-arginine:glycine amidinotransferase))
- Gbp2 (guanylate binding protein 2)
- Hipk3 (homeodomain interacting protein kinase 3)
- Lsm1 (LSM1 homolog, mRNA degradation associated)
- Ndufa8 (NADH:ubiquinone oxidoreductase subunit A8)
- Paox (polyamine oxidase (exo-N4-amino))
- Pcyox1l (prenylcysteine oxidase 1 like)
- Pigo (phosphatidylinositol glycan anchor biosynthesis, class O)
- Pla2g10 (phospholipase A2, group X)
- Psph (phosphoserine phosphatase)
- Rnf10 (ring finger protein 10)
- Rxfp2 (relaxin/insulin-like family peptide receptor 2)
- Scarb2 (scavenger receptor class B, member 2)
- Smo (smoothened, frizzled class receptor)
- Srsf11 (serine and arginine-rich splicing factor 11)
- Syn3 (synapsin III)
- Tmtc3 (transmembrane and tetratricopeptide repeat containing 3)
